Organism: Homo sapiens
Source: miEAA, NPInter mature

microRNAs (2):
- hsa-miR-532-3p
- hsa-miR-361-3p

microRNA set: MPP3
